microRNA set: Enpp1
Species: Mus musculus
Database: miEAA, miRTarBase mature

microRNAs (3):
mmu-miR-223-3p mmu-miR-5101 mmu-miR-155-5p
